Disease: spinocerebellar ataxia 26
Species: Saccharomyces cerevisiae S288C
Database: Alliance of Genome Resources disease annotations
Description: An autosomal dominant cerebellar ataxia that is characterized by slowly progressive ataxia and oculomotor abnormalities, has material basis in mutation in the EEF2 gene.
Identifier: DOID:0050975
Synonyms: SCA26; spinocerebellar ataxia type 26
Parent terms: is a autosomal dominant cerebellar ataxia
Evidence codes: IEA electronic annotation; ISS sequence or structural similarity

Associated genes (2):
- EFT1 (elongation factor 2): implicated via orthology, IEA based on EEF2 (Hsa)
- EFT2 (elongation factor 2): implicated, ISS based on EEF2 (Hsa) PMID:33355653 | implicated via orthology, IEA based on EEF2 (Hsa)
